vesicle transport along actin filament (GO:0030050)
Mus musculus, miEAA, GO Annotations indirect mature

microRNAs (53):
mmu-miR-124-3p, mmu-miR-1251-5p, mmu-miR-143-3p, mmu-miR-15a-5p, mmu-miR-181a-5p, mmu-miR-185-5p, mmu-miR-1896, mmu-miR-190a-5p, mmu-miR-1933-3p, mmu-miR-1971, mmu-miR-1981-5p, mmu-miR-223-3p, mmu-miR-297b-3p, mmu-miR-297c-3p, mmu-miR-30e-5p, mmu-miR-3110-5p, mmu-miR-324-3p, mmu-miR-340-5p, mmu-miR-344f-3p, mmu-miR-3470a, mmu-miR-3473a, mmu-miR-3473d, mmu-miR-3572-3p, mmu-miR-362-5p, mmu-miR-377-3p,
mmu-miR-384-3p, mmu-miR-425-5p, mmu-miR-466a-3p, mmu-miR-466d-3p, mmu-miR-466e-3p, mmu-miR-466f-3p, mmu-miR-466n-3p, mmu-miR-466q, mmu-miR-467b-3p, mmu-miR-467c-3p, mmu-miR-467d-3p, mmu-miR-467e-3p, mmu-miR-467f, mmu-miR-467g, mmu-miR-5125, mmu-miR-541-5p, mmu-miR-568, mmu-miR-669c-3p, mmu-miR-674-5p, mmu-miR-675-3p, mmu-miR-692, mmu-miR-7013-3p, mmu-miR-7217-5p, mmu-miR-741-3p, mmu-miR-758-3p,
mmu-miR-7a-5p, mmu-miR-882, mmu-miR-9-5p
